GO term: microtubule nucleator activity
Species: Macaca mulatta
Database: Gene Ontology annotations
Description: The action of a molecule that provides a shape mimicking the end of a microtubule to seed the formation of a new microtubule via self-assembly.
Identifier: GO:0140490
Synonyms: microtubule nucleation template activity
Parent terms: is a molecular template activity
Aspect: molecular function
Evidence codes: IBA biological aspect of ancestor

Genes annotated directly (1):
- TUBG2 (tubulin gamma 2): enables, IBA
